Organism: Homo sapiens
Source: ChEA3, Enrichr query co-occurrence library
Content: the 300 genes that most often appear with the factor in gene lists submitted for enrichment analysis

Co-occurring genes (298):
EGR2, EGR1, OSER1, TINAGL1, FOS, LOXL2, ATF3, EBF1, MAFB, CACNA1A, CXCL10, NR5A2, CPA4, FOXC2, PITX1, LPAR1, PITX2, HAND1, TFAP2C, FOXD3, HIC1, TWIST1, MECOM, FOXC1, KLF4,
MEST, SLC6A2, PTP4A3, TBX15, GLIS3, SIX2, LMX1B, FZD9, TBX1, ANK1, DLEC1, GATD3, PLPPR3, AURKB, BARX1, EGR3, SOX17, NRN1, GLI2, MSX1, CADPS2, BHLHE40, ESR1, OSR2, BDNF,
EGR4, HMGA2, SP8, NR4A2, MRTFA, CYP26B1, GBX2, PENK, FOSB, FOXP2, TWIST2, TBX3, ALDH1A2, EPAS1, LRIG1, LHX9, DLX2, RUNX1, SMOC2, HOXD10, HOXD8, LEF1, NPTX2, ETS1, SOX11,
LHX2, HOXD9, LHFPL3, ZIC1, DLX1, HOXD11, ALX4, EVX1, FOXF1, FOSL2, NR2F2, NR5A1, MSX2, EBF2, SIX1, WNT11, PPARG, MYC, MYOD1, LGALS12, TCF21, DLK1, IGF2, FOXF2, ERG,
EN1, LHX6, BARX2, WT1, THBS1, NEUROG2, FLI1, MEOX2, POU4F1, CYP26A1, MSC, SFRP2, VGF, EOMES, TBX2, LMX1A, LHX4, CCN1, NFIA, SLIT2, EN2, EGFLAM, RUNX2, NR2F1, ISL1,
GATA4, EFNA5, GATA6, GFI1, NFIX, MMP25, CYP1B1, CCN2, NCOA3, CHD6, PEG10, NPTX1, GSC, ABCD1, ID4, RELN, IRX3, HEY2, SOX9, TFAP2B, SOX18, JUN, TBX4, SOX4, COL2A1,
EBF3, POLR2D, EFNA2, ATOH8, CDKN1C, C1QTNF1, EPHB3, POU3F3, GATA3, CREB3L1, CXCL12, NPRL3, LGALSL, SHOX2, ASIC2, ZBTB16, OTX1, HAS2, SATB2, SP9, NR4A3, ALX1, MDGA1, MAF, CPM,
EMX2, TRIL, ONECUT1, BMP6, SOX7, HOXC4, HOXC10, BMP2, MEIS2, PAX1, DMRTA2, FLT1, BARHL2, ZFHX3, FOXB1, ADAMTS2, OTP, DMRT2, CDKN1A, NPPC, BHLHE41, PLAGL1, HDAC9, NTRK2, PCDH8,
ZIC2, KCNJ12, ZEB2, PTGFR, GLIS1, MNX1, KLF2, BCL11A, SLIT1, FOXD1, KIF26B, HOXD1, POU3F1, ZIC4, FOXQ1, PCDH1, ONECUT2, RXRG, MLF2, NRG1, ADRA2A, NGFR, HHAT, TBR1, PAX7,
NXPH1, TAC1, IGF1, DLX3, PAX9, DIO3, KLRG1, ZBTB7C, PAX3, GREM1, KCNG1, SEMA3D, MN1, EGFR, FOXG1, KCNMA1, PRR16, PAX2, NR4A1, KCNK2, FOXE1, IRF8, EGLN3, CELSR1, IGF2BP2,
ADAMTS5, TFAP2A, PAX6, NPR1, WNT2B, HOOK1, HAND2, PRDM1, BCL11B, PDZRN4, BCL6, PRDM6, NFATC1, CDH4, MAN1C1, CUX2, HOXA10, CEBPA, DGKB, KLF5, CDH19, MMP9, MLXIPL, SOX14, COL18A1,
RSPO3, TRPM2, NOG, GLI3, HCN1, TCF7L2, CXCR4, PROX1, SP5, VSIG2, RUNX3, DPP6, HOXA13, PCDHGA5, PDE2A, ARHGAP20, IGFBP3, IGF2BP1, GDF10, HOXC13, ESRRG, BHLHE22, LHX8

Transcription factor: KLF14 (KLF transcription factor 14)
